Gene list: M040416
Species: Homo sapiens
Database: Harmonizome dataset DepMap CRISPR Gene Dependency
Description: Acral Melanoma cell line (Cancer Dependency Map)
Link: https://depmap.org/portal/cell_line/ACH-002510
Set type: cell line
Association: gene-cell line associations by sensitivity of cell line to gene knockdown
Measurement: relative cell proliferation

Genes (918):
WFS1 RGS14 C5orf63 AIG1 OR12D3 RPL10L FOXL2NB FAM170B LMTK3 ROM1 MYO5A SLC4A4 LNPK PHEX BLOC1S1 NOG CFAP96 SERTAD3 CHST12 TTC29 PLCD4 SDR39U1 PDE3B SNX3 SGK1
TMEM138 TMEM65 TOR3A AP2A2 AGMAT MBD1 KLHL34 RAB11FIP1 NYNRIN SOX5 IGF2 SPIRE1 ERBIN PRTN3 KRTCAP3 SIT1 LGALS4 FOXE3 CREB3L2 TRIM35 ZFAND2B PLEKHH3 SOWAHD MAN1A2 LDOC1
ANKRD46 KCNMB4 SYT17 UNC5D DUSP10 DEFA5 LGALS2 TMBIM1 CALML4 SPR SLC25A31 ZMAT3 ZC3H7A NPPB PTH1R TSPAN33 ADIRF ZNF543 PCDHAC2 MKRN3 C14orf119 PLA2R1 LGALS9C RMC1 SLC2A13
FAF1 AJAP1 CDKL5 GMNC MADD KRT24 DDHD1 P2RX3 ZNF134 TMEM204 MYO10 SLC30A4 RUNX3 PCLAF NCK2 PEX5L H2BW1 MYO1F GZMK FBXO22 NANS PAK4 CDK10 KCNG1 PDZRN3
TMEM151A CFAP77 SIRT3 VAMP7 PRR32 THTPA TUBB6 LAMA4 TMEM132A TMEM37 OR6T1 C5orf34 GSC TREX2 ASTN1 FMNL2 CATIP OR8H1 PALM3 MFHAS1 TBL2 SLC17A4 CISD3 MYBPC1 ROBO2
TEAD2 PDHB CAMK4 FASTKD1 TRPM4 IMPA2 ITM2C CCDC33 FEM1B HNRNPUL1 SRM DUSP4 HMG20B TRPV5 C11orf86 SH3BGRL2 TMEM125 INO80D UBL4A SLC19A3 TCTN2 MMD2 DCAF12 OR1N2 DPY19L3
RAB33B SGTB EPN3 ZNF549 PHF14 ZFYVE1 CLIP1 THSD1 PI16 CD109 RNF44 NHERF2 GPR82 TLCD5 CT47B1 TEX11 SLC17A2 PRAMEF4 CA6 RAPGEF1 CNIH3 AEN SPTBN2 TYSND1 GRID2
ESYT3 ASB4 LRRC49 LZTS1 RAB13 COL27A1 LYPLA1 SHROOM3 ZBED2 PPP1R3B IRAK4 SUMO3 DOCK7 UBAP1L TMEM270 SRL KRTAP19-1 CYP2R1 CD226 ZNF845 RECK BCAM EPHA4 P3H1 FRYL
DUSP28 SNAI2 OLAH CLUH SMAP2 MANSC1 MON2 UPB1 OSGIN2 CRABP2 H1-4 HS6ST2 CRHR1 MXD1 TGFB3 RNF149 SLC35A2 CPXM1 ZBTB7C GORAB CCL3 CFAP161 MGA GLOD4 TMEM72
CUL9 DDAH1 CABP5 FGR CABLES2 XK GSE1 WNT7A GNPNAT1 S100Z ZNF624 CAPNS1 CDKL3 MIER1 TBC1D12 UGCG ZNRF3 MT1F SPATA31G1 TGOLN2 CFAP70 TMEM201 TBC1D17 NACC1 KLHL21
UBTD1 VSTM2B BRAF CCDC159 SCGB1D2 CYP2C9 HOXB1 QTRT2 KLHDC1 TMCO6 CEP104 RP1 DDB2 H2BC7 ASB1 GPR146 IRAK3 OR5D14 GNG11 DGKZ SLC6A7 TSPYL4 TST MGAT2 OIT3
SLC9C2 PERP TYW3 PANX2 ACTA1 ABHD12B TTC14 LBX1 SHISA9 BAX OR5A2 SDHAF3 FICD FGFBP1 DTNBP1 FAHD1 BNC1 GLTPD2 MFSD1 ZNF639 ZDHHC24 AIF1 MXD4 LY6G5B TFAP2C
MID2 NYAP2 MISP ZDHHC12 GPR153 EME2 ULK1 P2RX5 CATSPERB RAPGEF6 GALE CD83 COLQ TAL1 BORCS8 SORT1 SLC29A2 DCLRE1C AHR PHC2 SLC4A3 FYTTD1 CBS LINGO3 LRRC10B
C1orf162 DTX4 CARNS1 TTYH2 TM4SF19 ARRDC4 SMIM1 PDSS2 FCER1A ZNF148 PSD3 NUDT17 RHEBL1 ATP5IF1 SLC38A8 CCS HK3 NDUFAF6 PPARD KIF22 TNR SCGB3A1 MFNG NEBL SNCA
KCNF1 LPL PCDH12 SOX10 ARL4A CELF3 TRIM8 SRSF9 ZNF80 TAGLN3 OR1G1 BCAT2 STOX1 CCDC117 UBFD1 TSC22D4 KCNA1 HABP4 DDO SIGLEC8 TSPAN16 SLC9A6 BLOC1S3 SERF2 FBXL13
SYDE1 PTCHD4 FBXO17 H3C3 NCF1 SYN1 TBC1D10B PLEKHG5 TPM3 PKD2 SNX24 GATA4 CHRFAM7A EFCAB12 SPRY3 GALC SULT1A1 SLMAP SLC2A11 SULF2 ZNF511 ID1 LDHD RPH3AL OR10H4
PPM1N STK17A PRIMA1 TNC CFDP1 QRICH1 RNF135 SAT1 EFEMP2 COX8A CFAP410 GALNTL5 ASPA COL11A2 MCTP1 TLR3 ZDHHC18 MAPK1 APOB BTBD17 PITHD1 GPR135 PPTC7 ACD NSUN3
ATP11A AWAT2 UPP1 PAFAH1B2 PATE1 GC ACMSD SPATA16 MARCHF11 KANK1 RIC8A C11orf91 LRRC71 SYT13 ANKRD13B IRF4 PLEKHG3 FERMT3 KRTAP6-1 TKFC CIMAP1A SIRT2 INSIG1 OR4F15 DRD1
PPP1R37 SCO1 SYCE1L NPTX2 ZNF366 C5orf46 DNAAF5 RFX8 ABRA ADM5 ANO8 NRG4 CEACAM8 SLC22A14 PLAAT5 NOTO TINAGL1 SLC44A4 SLC44A2 ZYG11A ZNF660 MMP3 YWHAG SNRK HPCAL4
ZNF506 ABHD14A NME6 FABP4 NPR1 ACBD4 MRPS18C TMEM179B TRPV3 MPHOSPH6 OR6Y1 NPAS1 STK35 CDH3 PRSS48 NEU2 G6PC3 NPR3 PPM1G PSCA EPC2 KRTAP4-6 PARD3B SMIM24 EMSY
DPH7 DMXL2 LAMA5 TBC1D10C NRP2 SLIT1 FAM177A1 DGUOK GPR179 GPRC5D TDRP MOB3C GTSF1 FZD2 CFAP65 SIGLEC5 EPB41L3 CRLF1 SRARP CAMK2N2 RPUSD3 CMTM4 STEAP1 UBE2L6 APOBEC3H
YTHDF1 MOBP CBR1 FOXRED1 GREB1 CCDC91 TIPE3 OTP OR5AU1 ZNF791 FANCE TJP1 FBXO15 ITPRIPL2 PRDM6 RNF11 PCSK4 CFL2 ACSM1 THAP12 ZNF579 CPNE9 TLX1 UNC13D MX1
TDRKH NRN1L XTBD1 CCER2 OSBPL5 NDUFV2 REEP6 TLE1 NRSN2 SLF2 SLC32A1 STK16 TSPAN7 BORCS5 LSM14B GSTM1 L2HGDH LRFN3 NLRP5 CHRNA5 TMEM129 ZBTB3 RNF183 MBD2 PMVK
TDRD3 ZNF251 INSYN2A ZNF677 CDH16 ADAMTS5 DDX17 POLG2 LGALS13 TMA7 TBC1D26 ARPC5L OR4K5 CPNE4 RUFY2 BOK CNIH4 BLOC1S2 GTPBP1 HLA-E SMS CYB5R1 FAM186B ARF6 ELF4
BSDC1 ARHGEF10L RPS6KB2 ATXN7L2 ZNF705G PEX16 TSC2 THBS2 ERICH6B FLAD1 COA3 PGM1 CNFN NDUFA5 ZNF488 KRTAP13-1 KIF7 DCLRE1A C8orf76 CLCA2 CD163 AHNAK DVL1 AIP ZMYND11
NIPSNAP1 PARL SLC37A1 KLHL15 ZBTB46 ZEB2 CCL24 ASF1A MTCL2 TIMMDC1 DHRS4 IL15 DPP10 RMND1 RNF39 DUS1L HOXB7 H3C11 PSG5 SLC49A4 UBAP2L CNKSR2 OTUD3 TAAR1 LTBP1
PCNX2 REM1 LTBP2 ATOSB ASCL4 DGKH GASK1B IGFALS DYNC2I1 NTN5 CCDC9 CHST9 LRRC30 ARSJ PHKB CUTA PHF23 KCNS3 NDUFC1 PYM1 MSTN AADACL2 GALNT14 ICOSLG MAP3K11
GLDC RDH5 GPR132 ARSI DBF4B CASP9 HNRNPD GLI4 CEP15 TMEFF2 LOXL1 UBL3 GLIS1 FANCF TALDO1 SPMIP4 ADGRG7 HACL1 CYBRD1 SLC25A44 CD1A NAT9 PET117 EPHX4 C12orf56
HABP2 CROCC CDCA7 ARSB ITGB8 DUSP13B AQP6 HSF5 COX7A1 TFE3 TTLL10 FGFBP3 GSTM3 LSS CBLN4 TMEM132E JRKL BMP8B EXOC6B UBASH3B SNX27 OR5AP2 OR4C6 FMN1 CCDC74B
TAPBPL RBM43 KRT83 THAP3 OR51D1 PODXL2 SWI5 CTTNBP2 TFAP2A PITPNA MRI1 NDUFB11 MANF GADD45GIP1 FLG2 EIF5A2 KIAA1671 STX10 YTHDF2 ATP1B3 RPS6KA4 ABCC1 ADAMTSL4 RMDN3 SRPK3
DNAJC15 NUB1 MIPEP SLC36A3 INSC CNOT2 CLEC4A ZNF397 FASN TICAM1 HSD17B14 CYP2J2 IFT80 COLGALT1 USP45 TBC1D4 RND1 BTNL9 INVS ADAMTSL3 CSDE1 TMEM61 SRPK2 SHC4 FAM174C
ETFA C20orf141 GNA13 OTUD1 AKAP3 CYP2A7 ALS2CL DLG2 CRMP1 SLAMF8 SNCG NAPSA TMEM132B CCDC12 SREK1IP1 ZFX ABHD1 SIGLEC11 TNFRSF10C ITM2B COX10 IL23A EGR1 C3orf22 ATP2C2
GSK3A ZNF444 TMEM43 ZNF625 POLG RAB20 INPP5J FAIM2 OR4N2 MESP2 MTMR12 MIEN1 GALR1 AZIN1 PIGX FYRD1 KLHL11 CEP20 TRIM63 PTPRU SETD2 PIANP SPEG NME7 OLFML2B
DHX30 MYOZ2 LAGE3 CLPB PRKD3 ZNF226 FBLN7 PDS5A KLKB1 UBL7 ENPP7 CIMIP5 TEX19 PRR4 AP3B1 GALNT10 SGCG P2RX2 CYB5B VAX2 AGTR2 RESF1 HYAL3 EMX2 ZFAND6
GRIP1 TMEM109 RYR2 RAD54L2 SCX CAMTA1 TCTA GGCT ABCD2 EEF1AKMT3 PPP6R3 DNAJC28 NIPSNAP3A SNAPIN TCF23 LCT WDCP MAP4K2 RPTN CHD9 GOLGA3 IGFBP6 PCNX3 DRC2 SLC2A3
APH1A ADH1A OR52N2 PITPNM1 MGAT5B SLC7A14 GALNT6 DCAF8L2 PEA15 CRISPLD2 ALDH3A2 TAC1 FCER1G NPRL2 DAOA KCNK3 OR2AE1 KDELR3 KIF3A CNTD1 NCSTN TNNI1 NAA80 WNT9B VWA5B2
TTC39A RPRML HAND1 ZSCAN18 LRCH3 CPLX2 LNP1 NIPA2 SLC38A2 COG4 HDAC11 SSH3 PRRC2B NECTIN2 GAGE12H SCOC JDP2 CTXN2
